Organism: Homo sapiens
Source: Harmonizome dataset HMDB Metabolites of Enzymes
Set type: metabolite
Association: protein-metabolite associations by manual literature curation
Measurement: association by literature curation

Genes (34):
- SLC27A1 (solute carrier family 27 member 1)
- MOGAT2 (monoacylglycerol O-acyltransferase 2)
- PNLIPRP1 (pancreatic lipase related protein 1)
- LIPG (lipase G, endothelial type)
- LIPC (lipase C, hepatic type)
- CES1 (carboxylesterase 1)
- APOA4 (apolipoprotein A4)
- LIPE (lipase E, hormone sensitive type)
- CPT2 (carnitine palmitoyltransferase 2)
- PNPLA4 (patatin like domain 4, phospholipase and triacylglycerol lipase)
- APOC3 (apolipoprotein C3)
- APOA1 (apolipoprotein A1)
- PNLIP (pancreatic lipase)
- PNPLA3 (patatin like domain 3, 1-acylglycerol-3-phosphate O-acyltransferase)
- PNLIPRP2 (pancreatic lipase related protein 2 (gene/pseudogene))
- MGLL (monoglyceride lipase)
- CETP (cholesteryl ester transfer protein)
- APOB (apolipoprotein B)
- PLB1 (phospholipase B1)
- CD36 (CD36 molecule (CD36 blood group))
- LIPA (lipase A, lysosomal acid type)
- P4HB (prolyl 4-hydroxylase subunit beta)
- MTTP (microsomal triglyceride transfer protein)
- LIPF (lipase F, gastric type)
- MOGAT3 (monoacylglycerol O-acyltransferase 3)
- CPT1B (carnitine palmitoyltransferase 1B)
- APOE (apolipoprotein E)
- CPT1A (carnitine palmitoyltransferase 1A)
- APOA5 (apolipoprotein A5)
- DGAT2 (diacylglycerol O-acyltransferase 2)
- DGAT1 (diacylglycerol O-acyltransferase 1)
- CEL (carboxyl ester lipase)
- LPL (lipoprotein lipase)
- MOGAT1 (monoacylglycerol O-acyltransferase 1)

Set: TG(18:4(6Z,9Z,12Z,15Z)/15:0/20:5(5Z,8Z,11Z,14Z,17Z))
Link: http://www.hmdb.ca/metabolites/HMDB55365
